Organism: Mus musculus
Source: miEAA, GO Annotations indirect mature

microRNAs (1):
mmu-miR-9-5p

microRNA set: chondroitin 4-sulfotransferase activity (GO:0047756)
